TAF11 (Saccharomyces cerevisiae): relations recorded in curated interaction databases

TAF11 interacts with ADA2 (IntAct) [PMID 16429126, 16554755]; CCR4 (BioGRID) [PMID 29158339]; CCT3 (IntAct) [PMID 19536198]; EAF1 (IntAct) [PMID 16429126]; MED4 (IntAct) [PMID 16429126]; MED6 (IntAct) [PMID 16429126]; SGF29 (IntAct) [PMID 16429126, 16554755]; TAF1 (IntAct/BioGRID) [PMID 9083082, 10788514, 11805826, 12052880, 12138208, 15657423 and 8 more]; TAF10 (IntAct/BioGRID) [PMID 9083082, 10688190, 10788514, 11533254, 11940675, 12052880 and 4 more]; TAF12 (IntAct/BioGRID) [PMID 10788514, 12052880, 12138208, 15060133, 16429126, 16554755 and 2 more]; TAF13 (IntAct/BioGRID) [PMID 7667272, 10788514, 11283351, 11805826, 12052880, 12138208 and 7 more]; TAF2 (IntAct/BioGRID) [PMID 9083082, 10788514, 11805826, 12052880, 12138208, 15060133 and 1 more]; TAF3 (IntAct/BioGRID) [PMID 10788514, 12052880, 12138208, 15060133, 16429126, 16554755]; TAF4 (IntAct/BioGRID) [PMID 10788514, 12052880, 12138208, 15060133, 16429126, 16554755 and 1 more]; TAF5 (IntAct/BioGRID) [PMID 9083082, 9844640, 10788514, 11805826, 12052880, 12138208 and 5 more]; TAF6 (IntAct/BioGRID) [PMID 9083082, 10788514, 12052880, 12138208, 15060133, 16429126 and 3 more]; TAF7 (IntAct/BioGRID) [PMID 10788514, 12052880, 12138208, 15060133, 16429126, 16554755]; TAF8 (IntAct/BioGRID) [PMID 10788514, 12052880, 12138208, 15060133, 16429126]; TAF9 (IntAct/BioGRID) [PMID 10788514, 12052880, 12138208, 15060133, 16429126, 16554755 and 2 more]; TRA1 (IntAct) [PMID 16429126]; YAP1 (IntAct) [PMID 16429126].
TAF11 is in a complex with TAF1 (IntAct) [PMID 12093743, 14681455]; TAF10 (IntAct) [PMID 12093743, 14681455]; TAF12 (IntAct) [PMID 12093743, 14681455]; TAF13 (IntAct) [PMID 12093743, 14681455]; TAF2 (IntAct) [PMID 12093743, 14681455]; TAF3 (IntAct) [PMID 12093743, 14681455]; TAF4 (IntAct) [PMID 12093743, 14681455]; TAF5 (IntAct) [PMID 12093743, 14681455]; TAF6 (IntAct) [PMID 12093743, 14681455]; TAF7 (IntAct) [PMID 12093743, 14681455]; TAF8 (IntAct) [PMID 12093743, 14681455]; TAF9 (IntAct) [PMID 12093743, 14681455].